Organism: Homo sapiens
Source: miEAA, NPInter mature

microRNAs (154):
hsa-miR-101-3p hsa-miR-106a-3p hsa-miR-106b-3p hsa-miR-1179 hsa-miR-1184 hsa-miR-1205 hsa-miR-1206 hsa-miR-1251-5p hsa-miR-1253 hsa-miR-1272 hsa-miR-1278 hsa-miR-1283 hsa-miR-1284 hsa-miR-1301-3p hsa-miR-1305 hsa-miR-130a-3p hsa-miR-130b-3p hsa-miR-1323 hsa-miR-1324 hsa-miR-142-3p hsa-miR-146a-3p hsa-miR-146b-3p hsa-miR-148a-3p hsa-miR-148b-3p hsa-miR-152-3p
hsa-miR-16-2-3p hsa-miR-17-3p hsa-miR-1825 hsa-miR-185-3p hsa-miR-188-3p hsa-miR-1911-3p hsa-miR-193a-3p hsa-miR-193b-3p hsa-miR-195-3p hsa-miR-19a-3p hsa-miR-202-3p hsa-miR-205-3p hsa-miR-2053 hsa-miR-20a-3p hsa-miR-20b-3p hsa-miR-221-3p hsa-miR-222-3p hsa-miR-25-3p hsa-miR-26b-3p hsa-miR-27b-3p hsa-miR-29b-1-5p hsa-miR-29b-2-5p hsa-miR-301a-3p hsa-miR-301b-3p hsa-miR-302a-3p
hsa-miR-3065-3p hsa-miR-30a-3p hsa-miR-30b-3p hsa-miR-30c-1-3p hsa-miR-30d-3p hsa-miR-30e-3p hsa-miR-3123 hsa-miR-3133 hsa-miR-3143 hsa-miR-3146 hsa-miR-3152-3p hsa-miR-3157-5p hsa-miR-3176 hsa-miR-32-3p hsa-miR-337-3p hsa-miR-338-3p hsa-miR-340-3p hsa-miR-362-3p hsa-miR-363-3p hsa-miR-3666 hsa-miR-367-3p hsa-miR-369-3p hsa-miR-376a-3p hsa-miR-376b-3p hsa-miR-376c-3p
hsa-miR-410-3p hsa-miR-4257 hsa-miR-4277 hsa-miR-4295 hsa-miR-4307 hsa-miR-4311 hsa-miR-4320 hsa-miR-4329 hsa-miR-433-3p hsa-miR-4330 hsa-miR-448 hsa-miR-449c-3p hsa-miR-450b-3p hsa-miR-454-3p hsa-miR-455-3p hsa-miR-488-3p hsa-miR-493-3p hsa-miR-494-3p hsa-miR-495-3p hsa-miR-498-5p hsa-miR-499a-3p hsa-miR-505-3p hsa-miR-507 hsa-miR-509-3-5p hsa-miR-509-3p
hsa-miR-512-3p hsa-miR-517-5p hsa-miR-518a-3p hsa-miR-519a-3p hsa-miR-519b-3p hsa-miR-519c-3p hsa-miR-519d-3p hsa-miR-520d-3p hsa-miR-520g-3p hsa-miR-520h hsa-miR-524-3p hsa-miR-526b-3p hsa-miR-527 hsa-miR-542-3p hsa-miR-543 hsa-miR-548a-5p hsa-miR-548b-3p hsa-miR-548c-3p hsa-miR-548d-3p hsa-miR-548h-5p hsa-miR-548i hsa-miR-548j-5p hsa-miR-548k hsa-miR-548l hsa-miR-548m
hsa-miR-548n hsa-miR-548o-3p hsa-miR-548u hsa-miR-548w hsa-miR-557 hsa-miR-559 hsa-miR-5590-3p hsa-miR-561-3p hsa-miR-569 hsa-miR-582-3p hsa-miR-586 hsa-miR-590-3p hsa-miR-593-3p hsa-miR-607 hsa-miR-615-3p hsa-miR-624-3p hsa-miR-631 hsa-miR-634 hsa-miR-649 hsa-miR-653-5p hsa-miR-655-3p hsa-miR-7-1-3p hsa-miR-7-2-3p hsa-miR-758-3p hsa-miR-770-5p
hsa-miR-92a-1-5p hsa-miR-92b-3p hsa-miR-93-3p hsa-miR-934

microRNA set: PRNP
